Organism: Homo sapiens
Source: ChEA3 tissue library, liver
Content: genes co-expressed with the factor in samples of this tissue

Co-expressed genes (300):
NKTR, PNISR, ZFC3H1, CEP95, MYSM1, GOLGB1, CCNT2, CCDC14, ZNF621, ZNF655, FNBP4, UBN2, ZKSCAN8, ZSCAN30, RICTOR, OGT, SETD2, SENP6, PRP4K, SF3B1, KMT2A, SCAF11, ZNF84, OGA, RBBP6,
BRAF, NR2C2, PCF11, N4BP2L2, KANSL1, RSRC2, LNPEP, DDX17, NPHP3, KRIT1, NIPBL, TUT4, HP1BP3, LATS1, SRSF11, TIA1, RP11-488L18.4, WAC, TRIM52, SREK1, ZNF292, CFLAR, RBM39, RBM26, PUM2,
SMC5, CHD1, ATXN7, ZNF708, TTC14, AGO3, PHC3, KANSL1L, ZNF767P, RBM25, SHPRH, SETD5, NPIPB9, CHD2, KMT2C, LUC7L3, ZNF493, USP33, SUGP2, ZNF207, SETX, HNRNPDL, EMSY, SRRM2, PTBP2,
ZNF224, GPBP1, PRPF38B, CLEC2D, MDM4, DYRK1A, HERC2P9, CEP290, PCM1, CLASP2, RAPGEF6, GK5, NF1, RBM5, REV3L, AFF1, NCBP3, MARF1, ICE2, ZNF37BP, HEATR5B, VPS13B, KIAA1328, INTU, SFSWAP,
PHF3, AHSA2P, RALGAPB, DICER1, TRIM33, REV1, NSD3, ANKRD36, RNF169, TCERG1, OTUD4, S100PBP, ATM, ZNF117, ATF7IP, ZNF445, ATAD2B, ZC3H11A, SLF2, ZC3H7A, ARID2, TNKS, FAM228B, ZNF507, SPEF2,
CLK1, MBD5, ANKRD17, BRWD1, KDM3A, BTAF1, INO80D, ZNF266, USP34, SP1, ZDHHC21, KMT2E, PAXBP1, WDR27, RBM33, SON, PPP1R12B, BICRAL, ZNF548, SMCHD1, CLASP1, NAA25, ZNF182, TTC17, ZNF667,
TBCK, CNOT2, PEAK1, DNAJC10, TNRC6A, GPATCH8, NOPCHAP1, UTRN, BLTP1, BRD10, KDM3B, PCNX4, RBM28, POGZ, GIT2, VPS13C, CHD9, PTAR1, SP3, MRTFB, POLI, QSER1, ZNF431, MLLT10, FOXJ3,
ATRX, MED13, TPR, FAM13B, AFF4, CHD6, RC3H1, RPAP2, ZNF43, DPY19L3, YTHDC2, EPC2, MED13L, BCLAF1, ADAMTSL3, ZNF721, CDK13, SENP7, ARGLU1, DMXL1, ZNF780B, SYNJ1, ZNF236, MTR, NFAT5,
DGKH, GCC2, KPNA5, DOP1A, KIAA0753, BAZ2B, XRN1, SCAF8, NAIP, LRCH3, GTF2I, PNN, ZRANB2, UHRF2, TET2, RELCH, DDHD1, HSPBAP1, ABI2, ZNF160, FSIP2, ELF2, ATXN2, BPTF, ZNF678,
MARCHF7, U2SURP, APC, YTHDC1, PDE7A, MSANTD2, ATP9B, OMG, PIKFYVE, SPG11, ASH1L, MON2, PRDM2, LPP, PHIP, FBXO11, VPS13A, EPB41L4A, ZNF789, RAB11FIP1P1, CLK4, PPP6R3, SYNRG, FAM111A, CEP135,
NPIPB4, TMEM182, USP25, ARID4B, TOP2B, BDP1, ZNF594, CCDC144BP, RBAK, CREBZF, POU2F1, ZNF571, CEP97, ZNF225, SMG1, BOD1L1, LRRC37A2, HIPK1, MIPOL1, MKLN1, AKAP9, ARID1B, SMAD4, ELK4, ZDHHC17,
ZNF234, SUPT20H, MED23, DZIP3, ZNF841, TIGD1, LUC7L, TNKS2, ATG2B, RABGAP1, USP47, ZNF264, SOS1, ZNF519, RP11-619A10.1, ZFP28, ATXN3, ZNF439, ZNF83, EPC1, RIF1, DOCK5, SMAD2, RPS6KB1, INTS6L

Transcription factor: DMTF1 (cyclin D binding myb like transcription factor 1)
